GOBP_TRANS_SYNAPTIC_SIGNALING_BY_TRANS_SYNAPTIC_COMPLEX
Mus musculus, MSigDB 2026.2.Mm, GO biological process

trans-synaptic signaling by trans-synaptic complex

Exact source: GO:0099545

Members (15):
- Cadm1 (cell adhesion molecule 1)
- Cbln1 (cerebellin 1 precursor protein)
- Cbln2 (cerebellin 2 precursor protein)
- Dag1 (dystroglycan 1)
- Efnb3 (ephrin B3)
- Farp1 (FERM, ARH/RhoGEF and pleckstrin domain protein 1)
- Grid1 (glutamate receptor, ionotropic, delta 1)
- Grid2 (glutamate receptor, ionotropic, delta 2)
- Il1rap (interleukin 1 receptor accessory protein)
- Il1rapl1 (interleukin 1 receptor accessory protein-like 1)
- Nptn (neuroplastin)
- Nrxn1 (neurexin I)
- Nrxn3 (neurexin III)
- Ptprd (protein tyrosine phosphatase receptor type D)
- Tenm2 (teneurin transmembrane protein 2)
